# knocked

Organism: Homo sapiens
Source: Harmonizome dataset GeneRIF Biological Term Annotations
Set type: biological term
Association: gene-biological term associations from literature-supported statements describing functions of genes
Measurement: association by literature curation

Genes (34):
ADAM8 ALYREF ATR AURKB BAX CDK4 CYP3A4 DCK FLNA FN1 FOXP3 GADD45A HAMP HBB HMOX1 HOXA10 HOXA7 HOXA9 HTT INPPL1 LCN2 MAP3K3 MEIS1 MMP9 NHERF1
NPHS1 PAX6 RAPH1 SERPINA1 SMG6 TARDBP TP53 TRADD WDR46
